chr7 61940027 61982359
Mus musculus, miEAA, miRBase Cluster precursor

microRNAs (2):
mmu-mir-344-2, mmu-mir-344g
